Organism: Homo sapiens
Source: Harmonizome dataset Tabula Sapiens Gene-Cell Associations
Set type: cell type
Association: gene-cell type associations by differential expression of gene across cell types
Measurement: gene expression by RNA-seq

Genes (100):
IDO1, IL23A, HLA-DQA2, CCL22, HLA-DQB2, TVP23A, CST7, CD207, IGLON5, HLA-DRB1, IL4I1, ADAMTS14, PPP4R4, GPR157, TNFRSF18, SLC6A12, TRAF1, MTHFR, MMP9, HMSD, CD80, CXCL8, IL36R, DUSP5, DAPP1,
ACOT7, ELAVL4, GZMB, HLA-DRA, PKIB, HLA-DOB, GNA15, RALA, MTSS1, HLA-DQA1, OR5H6, TSPAN33, IL2RA, GPR137B, CCR7, CD74, DNASE1L3, TBC1D4, TGFA, HLA-DPA1, KYNU, CXCL16, LAMP3, MCOLN2, TMEM169,
MAP4K4, IDO2, IL1R2, RAB7B, SLC16A10, ENO3, CC2D2B, AREG, TCHH, ABCA3, HACD1, CD83, TNFRSF9, MYOM1, SQLE, RAMP1, FXYD2, ALPK2, CSTB, TNNT2, ACTN2, TNFRSF8, MLLT11, PPIF, ACP5,
PFKP, ALOX5AP, GSTM3, NAV1, AKR1B1, PLEKHM3, CIITA, EMC10, CSTA, ALPK3, RASGRF1, PRSS3, ALDH1B1, LPCAT1, LRRK2, PKP2, SLC6A13, CRYL1, CPNE9, DACT3, SLC9A7, PPP1R12B, FDX1, C1QB, SLC12A5

Gene list: Skin-langerhans cell
langerhans cell from skin associated with CL_0000453 (Tabula Sapiens)
